Curated Gene Ontology annotations of one organism
Evidence codes: ISS sequence or structural similarity

mitochondrial inner membrane (cellular component, GO:0005743)
- MT-CYB (Cytochrome b): located in, ISS

Organism: Lagenodelphis hosei
